GPR157
Homo sapiens, miEAA, miRTarBase mature

microRNAs (63):
hsa-miR-218-5p, hsa-miR-6875-5p, hsa-miR-526b-3p, hsa-miR-552-3p, hsa-miR-17-5p, hsa-miR-340-3p, hsa-miR-6731-5p, hsa-miR-372-3p, hsa-miR-8085, hsa-miR-519d-3p, hsa-miR-520e-3p, hsa-miR-570-3p, hsa-miR-520b-3p, hsa-miR-5011-3p, hsa-miR-186-3p, hsa-miR-519b-3p, hsa-miR-4663, hsa-miR-520h, hsa-miR-4487, hsa-miR-3190-5p, hsa-miR-558, hsa-miR-519c-3p, hsa-miR-6788-5p, hsa-miR-296-3p, hsa-miR-20a-5p,
hsa-miR-302a-3p, hsa-miR-3126-5p, hsa-miR-7151-3p, hsa-miR-6873-5p, hsa-miR-93-5p, hsa-miR-106a-5p, hsa-miR-375-3p, hsa-miR-519a-3p, hsa-miR-106b-5p, hsa-miR-520a-3p, hsa-miR-6807-5p, hsa-miR-606, hsa-miR-548as-3p, hsa-miR-6871-5p, hsa-miR-4724-5p, hsa-miR-5000-5p, hsa-miR-302c-3p, hsa-miR-6889-3p, hsa-miR-30c-2-3p, hsa-miR-302b-3p, hsa-miR-548s, hsa-miR-3934-5p, hsa-miR-520d-3p, hsa-miR-373-3p, hsa-miR-1914-5p,
hsa-miR-25-3p, hsa-miR-6878-5p, hsa-miR-4252, hsa-miR-6827-3p, hsa-miR-16-5p, hsa-miR-20b-5p, hsa-miR-520c-3p, hsa-miR-520g-3p, hsa-miR-3160-3p, hsa-miR-4754, hsa-miR-302e, hsa-miR-30c-1-3p, hsa-miR-302d-3p
